Relations of Homo sapiens TULP1 in curated interaction databases, through Pathway Commons

TULP1 interacts with ARHGAP26 (IntAct/BioGRID) [PMID 27173435]; FYN (IntAct) [PMID 17474147]; GRB2 (IntAct) [PMID 17474147]; NCK1 (IntAct) [PMID 17474147]; NRXN1 (IntAct/BioGRID) [PMID 27173435]; TULP3 (BioGRID) [PMID 33187986].